# UCACUGC

Organism: Gallus gallus
Source: miEAA, miRBase Seed family mature

microRNAs (1):
- gga-miR-6677-5p
